# dilated cardiomyopathy 1DD

Organism: Danio rerio
Source: Alliance of Genome Resources disease annotations
Evidence codes: IEA electronic annotation

A dilated cardiomyopathy that has material basis in mutation in the RBM20 gene on chromosome 10q25.

Associated genes (1):
- rbm20 (RNA binding motif protein 20): implicated via orthology, IEA based on RBM20 (Hsa), Rbm20 (Mmu)

Identifier: DOID:0110447
Synonyms: CMD1DD; RBM20-related condition; RBM20-related disorders
Parent terms: is a autosomal dominant disease; is a dilated cardiomyopathy
